Organism: Rattus norvegicus
Source: Reactome, Enrichment Map gene sets
Note: members projected from human orthologs

Genes (12):
Gps2, Ncor2, Rxrb, Nr1h2, Nr1h3, Hdac3, Tbl1xr1, Rxra, Ep300, Ncoa1, Tbl1x, Abca1

Pathway: LXRs regulate gene expression linked to cholesterol transport and efflux
Identifier: 10186951
